Cell type: Ciliated cell, Thymus
Species: Homo sapiens
Database: CellMarker 2.0
Cell Ontology: CL:0000064
Papers: Novel Combination of Surface Markers for the Reliable and Comprehensive Identification of Human Thymic Epithelial Cells by Flow Cytometry: Quantitation and Transcriptional Characterization of Thymic Stroma in a Pediatric Cohort. Frontiers in immunology 2021 (PMID 34659232)
Tissue: Thymus
Condition: normal

Marker genes (2):
- FOXJ1 (forkhead box J1): experiment (PMID 34659232)
- SOX2 (SRY-box transcription factor 2): experiment (PMID 34659232)
